OB mitral cell layer
Mus musculus (genes given as human orthologs), Harmonizome dataset Allen Brain Atlas Adult Mouse Brain Tissue Gene Expression Profiles

Set type: tissue
Association: gene-tissue associations by differential expression of gene across tissues
Measurement: gene expression by in situ hybridization

High expression (1055):
HOMER2, KANK3, AKAP13, ZBTB40, PSME4, LHX9, SCYL2, PPFIBP1, CASK, DMRTC2, ABL2, MGME1, LGR6, SYT10, TMEM52B, CNPY1, FAM20C, PPP3CC, FGF8, ARX, CDKN1A, LAMA3, COL24A1, IST1, SP8,
FURIN, KIAA0513, NAV1, INPP5J, PKNOX1, GARIN2, FAM184A, RAB5B, NRSN1, SALL1, GUSB, AGBL5, ADCY8, SFMBT1, EOMES, TSPAN15, PACSIN2, NMB, FOSB, PLEKHA2, SNX7, TAB1, FILIP1L, PRSS36, PITPNM3,
MAP3K1, PTGES, SCN10A, SLC30A2, ODAM, SALL3, APOLD1, CCDC88A, PCDHGA10, CDHR5, PPM1E, GRB2, JAM2, INSYN2A, SORCS3, GCNT1, PURB, NTN4, FAM171B, PPM1J, CACNG5, ATXN1, SLC16A8, EPC1, KDM5B,
PLEKHA1, CNTROB, OTOP2, ZNF143, CDHR1, PCDH10, PCBP3, ZBTB38, SEC24C, EVI5, FSTL5, ARHGEF11, IQCC, CACNG7, GPSM1, KIRREL3, CTBP2, ADAMTS19, CCDC33, ADRA1A, CPA6, EEPD1, PHF2, AMPD2, PBX3,
KCNB2, TBX6, ITGAV, FOS, CSDC2, STOX2, TXNRD3, KIFC3, TJP1, NPFFR2, PCDHB15, SPMIP10, OPHN1, URM1, LGR5, RAP1B, ZEB2, PLEKHA5, MAP6D1, RASA1, TMEM35A, OR10W1, ALX3, SP2, TMEM139,
GALNTL6, ANKDD1B, DNMT1, NFATC1, UBA7, MPP2, PFKFB2, EML5, KDM6B, NPR1, PLPPR5, ABCD3, RHBDL3, MAMDC2, RAMP2, NOCT, AFG2A, MED26, FRZB, SYK, SEMA3C, PLEKHO1, ASIC1, NDNF, DGKE,
AMIGO1, CAPN6, ADAMTS5, TP53INP2, KIF2A, PAPOLG, SRRM4, LY86, SYNPR, NRIP3, GJD2, SEBOX, TH, ZNF516, LRRC55, MAPKAPK3, CLDN5, LRP8, RASA2, EIF2AK4, HHEX, CACNA1H, DSCAML1, SCGN, GTPBP1,
SLC12A6, GRIA2, CACNA1D, ZNRF1, IRF4, ST6GALNAC3, C11orf96, TRDN, CIMAP1C, LANCL3, APC, LUC7L3, GAREM1, CPNE4, CNIH4, SOX4, GRIP2, TSHZ1, STRBP, CDIN1, DLGAP4, FLVCR2, OGFOD2, HEYL, RHOBTB3,
TMCO6, ANKRD45, FGF12, SCAMP2, CCDC134, DLL1, TSACC, CHST15, C1QC, RALGAPA2, MEIS2, DYRK1B, PTPRO, DEPTOR, CCN2, TOP2B, ZDHHC18, HEY2, DISP3, STK40, KCNAB3, HYCC1, ELL3, CDCP1, SIPA1L1,
CNRIP1, HMGN1, PURG, XRCC1, PLP2, NRROS, LYSMD4, OSR2, IPO13, EYA3, GNG4, FAT3, HMGXB4, PNISR, HCN4, TKT, DDX17, COL6A1, SP3, CSNK1A1, DLX2, ITGA6, NET1, CNTNAP3, PPIC,
E2F7, PCDHA7, MNT, NAB1, SASH1, GNAI3, MTOR, TBX2, YPEL4, ZNF608, RAP1GAP2, AIG1, CLK4, CHST11, TBX21, RGR, HNRNPH1, SRSF2, AKAP8L, KLHL20, PTEN, UBALD2, STXBP3, TNPO1, CAND2,
TTPAL, TOB1, PRSS23, LHFPL3, GALNT4, SEMA6A, MALT1, PALM3, PSMB11, CD300A, RAD17, PCDHGA9, RSBN1, PAX6, HSD17B14, SRGAP3, CARNMT1, GRIK3, FAM135A, CD2, DCLK2, PROK2, GLIPR1L2, OSBP, LIX1,
TLCD3B, CRHR1, BICRA, LNPEP, ABR, PPT2, METAP1D, PENK, TNFAIP8, SMARCE1, SHANK2, ISLR, SH3BP4, IFT140, VAMP2, NUP153, ZFP3, DECR1, KIF26B, GPR61, CDK12, SIM2, GSE1, INHBA, MIDN,
APOL6, SNTG2, SSB, GID4, XPNPEP1, SCUBE1, DLGAP1, DCX, MITF, CELSR3, PCDHGA11, WNK4, ANKRD34C, SLCO5A1, PDE4DIP, AP3S1, CTDSPL, FFAR4, XRCC3, SLC6A17, LRCH2, ROBO2, CDK11A, ACVR1, HDAC5,
TAFA3, BRF1, IGSF3, RASA3, PCIF1, PID1, ANKRD23, TEX38, RYBP, GABRB3, ACR, TTYH3, SERINC5, TARDBP, CCL11, SHLD1, MEX3D, CACNG2, TENT4B, CCDC12, STKLD1, FAF2, FUT2, NCOR2, CLN6,
ADIPOQ, B3GALT1, TNXB, FYB1, MICU1, ZKSCAN3, NUP214, SEC14L1, ZNF664, RAB3B, SLC27A1, MED13, IQSEC3, LRP4, TET1, ABHD13, TMEM106B, FGD1, PPP4R1, RAPGEFL1, SNX24, NFXL1, LHFPL6, CTDSP1, PRSS46P,
DDX6, CIC, GRIA4, KLF12, PCF11, METTL2A, AMELY, PKP4, PEX26, CELF2, PRSS45P, CEP57L1, YES1, CSGALNACT1, FMN2, PHF6, ART1, BCL6B, PAX2, CCR3, CHMP2B, PLXNA3, SLC12A9, SOST, KAT6A,
SDR42E1, SEMA6C, DEPDC7, DKK4, TMEM266, KIF2B, DACT1, SOX30, NEURL1B, HDAC9, ASIC4, KDM6A, CARMIL1, TSSK4, SERPINI1, LRRC1, FYN, ZSWIM9, JUP, ZMIZ2, KCNH5, TXNL4B, ARID3B, UTP18, BNIP1,
BTG2, SACK1B, GP1BA, USP6NL, UBR3, FOXN4, TICAM2, SLC25A40, SV2A, SLC2A12, HOXC12, RASSF8, PRIMPOL, ZNF385A, AJAP1, HDDC3, GAD1, CNNM4, RAB19, NUP107, IRF2BPL, HDAC4, BACE2, ZNF3, SLC9A9,
PCDHB8, ACVR2B, ABCA1, PEX16, KY, NPAS4, TCP11L2, DHX40, GRIP1, TJAP1, TASOR, MLST8, MXD3, RRAGD, FKBP15, FASTKD3, KCNA4, PCDH20, NIPBL, MMS19, TRA2A, MAPKBP1, PACSIN3, PTGR1, MBD6,
C16orf46, SORCS2, HBP1, ZNF146, MYBL2, MBOAT2, SEC14L2, ALOX5AP, STOM, SEMA3A, DNAH11, BSDC1, MBD2, TRH, ESRP1, OTUD6A, PIANP, PNRC2, BNIP5, QTGAL, CERS6, PCDHA9, SEMA3G, KCNF1, TEX46,
DAXX, NR4A1, LMNB2, HNRNPL, CD79A, PLEKHM3, C2orf81, FMO3, GRIK5, AMZ1, RBM20, PEX5, KMT2C, PSORS1C2, PM20D1, TP53BP2, ZNF799, NLRP9, DUSP14, PPP1R16B, PUM2, LGR4, NAV2, PRRG2, GREM1,
DHX32, VPS9D1, TRIM24, CDC42SE2, SYT6, CHD1, CLDN7, TSN, TM6SF1, AZIN1, POLR3B, PROKR2, TXLNB, PSCA, ZNF276, CDC42SE1, GAPT, INPPL1, C5orf34, IL1RAPL1, B4GALNT2, CCSAP, C1orf159, BHLHE40, ROBO4,
ARRB1, CHST4, MED23, NALF1, RETN, CDC42EP3, PRLHR, SLCO1B3, SON, CLDN18, KCNJ3, PYGO1, AHRR, TBC1D22B, TCERG1L, RSPO3, PHKA1, PTN, NCF2, BPTF, H1-0, CDH4, EID2B, CDKN1B, ANKRD52,
FUT1, GPANK1, IGLON5, DCHS1, RAI2, CLCN3, HES5, CHML, IFIT2, GDNF, CCNL1, LUC7L2, DLX6, KLHL30, RAB37, ZC3H4, EHD2, REV1, HUWE1, NUP93, ZSCAN12, TMEM168, OR11A1, ZNF780B, UBALD1,
PABPC5, NEIL1, PSIP1, H2AC15, SHB, DUSP9, KCNJ4, PALM, SH3RF1, GYPC, ZNF729, CXXC1, TNRC18, STXBP6, GARIN5B, TMA7, PIK3R1, ANO6, TEX2, DNAL4, SH3BGRL2, PIWIL2, LGALS9B, DERL3, RAPGEF3,
DNAJA4, TAF15, XYLB, ATP11C, GP9, ADAMTS18, NOTCH2, ARFGAP2, HOXD12, NCOR1, AGTRAP, HYCC2, SLC4A4, ISX, MCPH1, HEG1, VPS37D, GLDC, ZNF236, ADGRB1, SFI1, HTATIP2, ZNF583, EHMT1, ZBTB7C,
RAF1, ZCCHC8, MKNK2, SLC1A3, DLG2, CCDC57, CBLL1, MMD2, USP46, TMEM132D, ADAD2, ZBTB12, ROM1, GMEB2, ING4, RBM7, PLA2G2D, SLC25A19, CASP2, IL1RN, PLCG1, MMP25, SSC5D, EVX1, H2AC25,
NOS2, CACNB3, ETFDH, PHIP, REV3L, ANKFN1, RRH, ALK, ANO4, ZC3H12B, FRS2, NRARP, RHOBTB2, NLRP6, PDE1C, UBE2E3, CHSY1, IZUMO1R, LMCD1, PSD4, C1QTNF4, LRRC2, WLS, GLI3, TREM2,
KLC1, IBTK, SMARCAD1, NPY, CNN3, SRSF10, WIZ, KLF3, SARNP, RAB11FIP4, PEX11A, OMP, VIPR2, BCL6, CPNE8, CXorf66, ZKSCAN5, SERTAD4, FBRSL1, ACIN1, DOT1L, THBS1, PCDHGA1, CSNK2A1, ARID1A,
OR52J3, POGK, ZNF775, LRRC20, RELN, RUFY1, INTS6, PATL1, ERC2, FN1, CHST14, APOOL, SLC46A2, OR10P1, PRP4K, GPR15, FOSL2, WDFY1, ZFR, TMOD3, ZNF688, ZNF827, DBX2, RASA4, BTAF1,
TSPAN4, JAK2, DOCK10, CGGBP1, CBY1, TMEM131L, UNK, TLN1, CFAP69, ZNF598, CALB2, LOC646862, TSLIG3B, OXTR, PKN2, OR4K2, BEAN1, RASL11B, KLHL5, DENND5B, MACROH2A2, GABRA5, CPLX3, KHDRBS1, SYBU,
TREX1, ADAM33, RNF216, CD68, IMPDH1, ATXN7, PGAP3, GPRC5B, TIE1, ZNF12, ANKS4B, GDPD4, RSAD2, ITFG2, PRSS57, FSCN3, PPP1R3C, TOP1, CMIP, MAFF, MRPS25, PCDHA10, GPR68, LCAT, ST8SIA2,
CCNT2, SELENOP, MRPS5, TBX3, SLC25A21, LCA5, MYORG, TRERF1, NTRK2, TUBGCP4, SIX2, SYT1, CACTIN, PHF3, BCLAF3, MAGEA10, CEP20, FABP12, PRCC, SBF2, EIF4A1, VSIG4, UBAC1, KDM5D, CIRBP,
ZNF385B, ABHD4, WDR19, ATP8B2, CCL2, GABRB2, TAF5L, PRMT2IP, CCDC171, CDK13, ZNF445, SWSAP1, BRWD1, ATP2B1, SLC23A3, NEUROD2, PHF21B, SOS2, ERI2, MON1B, NHERF1, NPVF, CAMSAP2, LCOR, RPTOR,
DLX1, PI16, TLE2, SPEM2, HACD2, MBD3, RNF181, HIVEP2, FZD3, SMOX, UBTF, ACTR5, BBS5, INO80, BTG1, TMC8, PHLDA2, VGLL3, PCED1A, SFPQ, KITLG, GUCY1A1, CAMK1, PLA2G2E, ASTE1,
DPYS, CDC42BPB, HTRA3, MTMR1, PREP, ZEB1, HTRA1, ADAMTSL1, SLC22A3, PIM1, KCTD21, PRDM16, C8orf74, VAV2, ADARB2, RBFOX2, TNIP3, PTPRZ1, PDE5A, TXNDC16, VHL, PDE6H, DENND2B, GPC2, ARHGAP31,
PRDM14, GSAP, PTPRN, VAMP7, CLCN1, SYAP1, C1QA, ENTPD2, DCAKD, LDB1, PLEKHG2, C2CD5, CARD6, RAB3GAP2, FOXF2, XPO5, STK32B, BCL11A, KCNN3, C8A, TMEM169, TCF12, FOXF1, CHERP, KALRN,
PELP1, PLA2G5, SESTD1, ZHX2, CXADR, NPTX2, MANSC4, AZGP1, H2BC4, ATP10A, PCDHGA8, POLE2, RALB, CTC1, ADGRF4, CIZ1, FOXJ2, ZNF512B, SMARCD1, FAM163B, CEP85, CHRM2, GRXCR2, TMTC2, MAP7D1,
OR4D6, PRKCQ, HORMAD2, GLI1, FBXL14, DUSP13B, KCNA10, DIO2, ACKR5, SLC30A10, EVI2B, PRKCA, WBP1, SAXO2, S100A9, SOX12, TSC2, LYAR, CYB5D2, PRIM1, SERTAD3, FOXS1, UBN1, BAMBI, SS18,
DCUN1D3, FGF6, EDNRB, CLPS, NHERF4, MSL2, FMOD, TRMT9B, PCK1, JARID2, RAI14, NMUR1, DXO, DCAF17, MCL1, ZNF707, KLHL7, MICALL1, TRPM5, MORC2, PCGF2, RERG, COMMD1, RASD2, ZFC3H1,
ITSN2, BATF2, CD37, CACNA1C, GTF2A1, TIPE2, GMIP, GMNC, CYTH1, KDM5C, UBAP2, LNX1, CASP3, STX6, CHRM4, GDF1, PRRC2C, SNAI1, ACE2, AFF1, FBLN2, TMEM121, VSTM4, ALG8, IL17RB,
WDHD1, ZNF518B, KCND1, KCND3, RB1

Low expression (541):
QNG1, CEACAM1, ACSM5, MIB2, PPWD1, HPCA, LOC100129361, DAB2IP, RRAGB, NPAS1, PSMB1, RPH3A, RNASE11, EPS8L1, UBFD1, ECEL1, CCDC136, LAG3, MANBA, FRMD5, CHRNA1, NDUFA2, SHCBP1L, FAM161A, TRAPPC12,
GPRIN3, AURKA, SLC71A1, KLF7, WNT9A, PAFAH1B1, PLSCR3, DCST1, TNFAIP3, LTB4R, PON3, NDUFS8, HGSNAT, GMPPA, PRXL2B, IL10RA, RPL26, USP33, RPH3AL, RAB6B, CHRNA4, EPHB2, XPO7, BLOC1S1, GUK1,
EIF3G, PTPRCAP, FDX1, E2F2, FAM135B, ACSL1, HTR1B, CABYR, MMAA, GRIN2D, CUTC, PROX1, TEKT4, SLC35H1, TRIM32, DOP1B, COX7A2L, SRP54, CYB5A, ADAMTS3, APBB1IP, GNG3, THPO, MPHOSPH6, AGRN,
GJD4, FANCI, BMAL1, PTPN18, CLEC11A, TOMM34, NPM3, RPS6, NINJ1, STAT5A, CABP7, KIFC2, PGLYRP1, SMARCA2, EPHA8, MKLN1, PRKAG2, MEGF8, TPRG1L, PPAT, MAP4K2, FGFR4, DENND6A, ROCK2, KLHL26,
SULF1, STOML2, GMFB, SFN, OR2T1, HSPD1, DVL1, MRPS31, CMTM4, MBLAC2, PCDHA2, RGS2, EIF4G3, CRACR2A, ADAM23, LGALS1, TELO2, FECH, PHYHIP, TIMM8B, LDAH, ABCA3, FLOT2, C4orf50, HSPB7,
LMTK3, OTX2, OR52D1, SCN4B, TMPRSS15, MAEA, TOR1AIP2, NPAS3, PPP1R3A, PGM2L1, HERC2, AGXT2, SST, SKP1, NR1H4, BIVM, SGTB, AKR1E2, SPNS2, FLNB, KPNA3, HIGD1C, LTN1, A1BG, ADGRL2,
TATDN3, VCAM1, BEND6, NEFL, UCP1, NUDCD3, NRF1, NAE1, RAB9B, TRIM3, OTP, SEC61G, SLC17A4, ALS2, CGRRF1, PKIB, TAPT1, PPID, IL4R, MAPK9, MPP1, AKIRIN1, RAD21, MRPL35, ABRACL,
AR, FGF2, TAAR5, ACTR3, HSPBP1, POGLUT1, IL2RG, ALG2, SLC6A18, CEP15, NRL, SLC6A15, ATPSCKMT, CAMSAP1, CDC5L, AKR7A2, BCAP31, PDLIM1, SPOCK1, GNPAT, A2M, NPDC1, HAX1, LY6G6D, FBLN1,
BPIFB2, ATP2C1, SPRYD3, GSK3B, YJU2, CYS1, FBXL18, TDRP, DNAJC25, TSPAN6, NMNAT2, HMX3, ELK1, CDH7, CHIT1, ETFA, C10orf90, ACKR3, MRPL37, IER3, GRM3, CUL4A, KREMEN2, SRI, B4GALT3,
MCAM, TBATA, EMC2, MAPK10, CHCHD4, SGK1, DYNLT5, APMAP, MPDZ, CDC16, HOXA4, DUSP26, FZR1, AFF3, ADAM15, CLDN23, CHD2, CHP1, PRPF4, SCNN1G, ARAP1, RBMS3, CEP55, BCAM, CTTN,
C19orf18, GNPNAT1, ZCWPW2, RANBP1, DRC2, YWHAB, FADS3, B4GALT6, CAT, WWOX, TMEM67, MRPS34, LONP2, OGFOD1, SMPDL3B, GOSR1, SUMO1, BIRC2, RPS7, NDUFB2, RPL10, G3BP2, MARCHF5, CEP57, INO80D,
SPINT2, ADCY4, ITFG1, EPHA1, OLA1, KCTD10, TMEM72, SART3, CPT1A, POLG2, TEKT3, ATP5IF1, UGT3A1, CHL1, INTS3, SLIT2, VKORC1L1, NCAPH2, E2F6, ESD, CFAP70, NLRC4, VAPB, HSPB8, MAP6,
ATP8B1, HOXD10, VPS41, PBLD, ALKBH6, ABTB1, ACAD9, SSBP3, CNR1, DPCD, GTF2B, KIAA1549L, SATB1, AKAP3, HDAC8, RNF130, NEURL1, RPS8, GABBR2, TM2D3, KLRG1, CHID1, TAGLN3, SLC35F3, SIN3B,
CNDP1, CCDC25, CPT1C, OPRL1, OR4D5, KLC2, PUM3, ADGRG6, TERF2IP, RTP4, PDCL3, USP20, BST1, CACNA2D3, OVCH2, DUS1L, MYADM, ZNF565, TMEFF1, SUCLA2, CD274, IGFALS, VDAC3, FAM3B, COG7,
SAMD7, RUSC2, ENTR1, NIPA1, ANKRD13D, ZNF354B, HDX, RP9, PSMA6, LOXL4, OMG, STMN4, TAS1R1, RNF115, GATAD1, KAZN, IL12A, SIAE, HDLBP, GALNT9, RPS4Y1, KCNJ13, EPHB4, RPL6, SH2D5,
PTPN5, FBXO10, USF3, AGTPBP1, LRP1, ASL, PPFIA3, DKK2, MSMO1, ZDHHC20, ANGPT4, TSG101, LYPD6, MFSD6, PATE2, DGCR2, CATSPERZ, ME1, TMX2, ATP8A2, ARRDC3, RBM6, SSR1, SLC67A1, ATMIN,
PRC1, DBNL, TESMIN, EPHB6, PSTPIP2, SLC25A33, SDF2, MFAP5, ACOT13, LEPROTL1, GPR37, CEACAM20, ARL8A, CYB5R1, MAPK8IP1, EIF3D, ENDOD1, ZNF18, SYT13, CCDC68, TCEA2, CNOT6, H2AZ1, CERS3, COPS6,
YARS2, SFXN1, RAMP3, SYT2, ABHD14B, EDF1, UIMC1, MSGN1, MUS81, ARHGEF15, DYNC1LI2, CYFIP2, UCHL1, CYRIB, GLT8D2, ADNP2, GAL3ST3, HSPH1, NGFR, ATG4B, SLC30A7, C14orf39, HMCES, LRRC47, RGS18,
FAU, CFAP20, HGH1, FH, RPL27A, USP14, SNAP47, MEGF9, NDUFV2, WWC1, GATA3, TAF13, E2F3, DSG3, ARL1, FNDC4, VTI1B, MYCBP2, SMAP2, ZNF706, GRK5, SEMA4F, TRABD, NSG1, FAM162A,
POC1B, RPL19, WIPF2, NIT2, REEP5, PSMD4, TOMM70, LIMK1, SLC25A41, DTNB, ANLN, DHRS1, BATF, GC, SLC9A6, MYL2, TOX, CEP250, PICALM, XKR6, STAU2, PDE9A, GGN, RABEPK, ADCY9,
GPA33, TAAR9, FKTN, IDS, CNBD2, MED12L, DIPK1B, USP8, MRPL20, CPEB2, RAB3IL1, CAB39L, MBNL1, MAP3K5, RAB24, PTTG1, COMMD8, SHD, EIF2B1, OR56A4, BMPR2, LRRC75B, CMA1, LRRC18, SHISA2,
OSBPL1A, SPAG5, SLC25A11, RPL37A, DNAJA3, TACR1, CACNA1B, RPS23, FERMT2, GRK2, CAMKMT, FEZ2, ZFTRAF1, SNAPC1, SLC24A3, MYOF
